microRNA set: UAGCAGC
Species: Homo sapiens
Database: miEAA, miRBase Seed family mature

microRNAs (2):
- hsa-miR-4524a-5p
- hsa-miR-4524b-5p
